Gene list: PMC2768997__F1
Species: Homo sapiens
Database: Harmonizome dataset PFOCR Pathway Figure Associations 2023
Description: Human protein-protein interaction network of aging-associated genes (Pathway Figure Optical Character Recognition, )
Study: PMC2768997
Link: https://pfocr.wikipathways.org/figures/PMC2768997__F1.html
Set type: pathway

Genes (28):
ABL1, AKT1, ATM, BLM, EGFR, EP300, ESR1, FEN1, GRB2, HDAC1, IGF1R, IL2, IRS2, JAK2, MAPK1, MAPK3, MYC, NFKB1, NFKB2, PCNA, PTPN1, RB1, RELA, RET, SHC1,
SUMO1, TBP, TP53
